CD109 (Homo sapiens): relations recorded in MSigDB transcription factor motif sets

CD109 has its expression controlled by CEBPA; FOXD1; FOXF2; FOXO1; MAZ; NR3C1; PAX4; PGR; SREBF1.